Gene set: cardiomyopathy, hypertrophic
Species: Homo sapiens
Database: Enrichr library OMIM Expanded
Set type: genes associated with a disease
Resource: http://www.omim.org/downloads

Genes (93):
ADCY1, ADCY2, ADCY5, ADORA2A, ADRB2, AHR, AIP, AKAP13, APC, ARHGEF4, ARNT, AXIN2, BUB1, CAV1, CAV3, CCND1, CDK1, CDX2, CEBPA, CGA, COX15, CREB1, CREBBP, CRHR1, CSNK2A1,
CSNK2A2, CSRP3, CTBP1, CTNNB1, CXCR2, DRD1, DRD2, EGFR, EP300, FOS, FUS, GIPC1, GNAI2, GNAQ, GNAS, GTF2B, HDAC2, HMGA2, HNF1A, HNF1B, HNF4A, HSP90AA1, IGF1R, IQGAP1, JAK1,
JAK2, KPNA2, LHB, LHCGR, MEN1, MYBPC3, MYH6, MYH7, MYL2, MYL3, MYLK2, MYO6, NCOR2, NFKB1, NHERF1, NR2F1, OPRD1, PIK3R1, PLAG1, POU2F1, PPARA, PPP2CA, PRKACA, PRKAG2, PTGIR,
PTK2, PTPN13, PTPRK, PTPRU, RELA, RGS18, SMAD1, STAT3, TFAP2A, THRA, TNNC1, TNNI3, TNNT2, TPM1, TSHB, TSHR, TTN, VIPR1
